Set: RICH1/AMOT polarity complex, Flag-Rich1 precipitated
Species: Homo sapiens
Database: Harmonizome dataset CORUM Protein Complexes
Link: http://mips.helmholtz-muenchen.de/genre/proj/corum/complexdetails.html?id=846
Set type: protein complex
Association: protein-protein complex associations from curated complexes
Measurement: association by literature curation

Genes (7):
- AMOT (angiomotin)
- ARHGAP17 (Rho GTPase activating protein 17)
- CAPZB (capping actin protein of muscle Z-line subunit beta)
- CD2AP (CD2 associated protein)
- PALS1 (protein associated with LIN7 1, MAGUK p55 family member)
- PATJ (PATJ crumbs cell polarity complex component)
- SH3KBP1 (SH3 domain containing kinase binding protein 1)
